lethal - all die before end of larval stage (part 3 of 3)
Drosophila melanogaster, FlyBase phenotype annotations (phenotypic class, or the anatomical structure affected)

A phenotype of a population that is the death of all animals in that population at some stage or stages before the end of the larval stage.

Identifier: FBcv:0002002
Synonyms: lethal - all die before end of third instar larval stage
Parent terms: is a lethal - all die before end of prepupal stage
Child terms with annotated genes: lethal - all die before end of second instar larval stage (1334); lethal - all die during larval stage (80)
Aspect: phenotypic class
Further genes annotated only to more specific terms: 1130

Genes whose perturbation gives this phenotype, continued:
- Ykt6: Ykt6<G0155>
- RfC4: RfC4<e20> (recessive) PMID:2498166
- por: por<15175> (recessive) PMID:2499512
- blp: blp<E2> (recessive) PMID:11179663; blp<Δ1> (recessive) PMID:11179663; blp<Δ2> (recessive) PMID:11179663; 1 more
- l(3)S061207: l(3)S061207<S122612> (recessive); l(3)S061207<S061207> (recessive); l(3)S061207<S067110> (recessive)
- cmet: cmet<04431> (recessive) PMID:10893249
- svr: svr<8>; svr<8> (recessive) PMID:2499512; svr<PG33> (recessive) PMID:16556608
- su(f) (suppressor of forked): su(f)<G0393>; su(f)<26> (recessive) PMID:2499512; su(f)<26> (recessive) PMID:2499511; 2 more
- l(3)S015110b: l(3)S015110b<S015110b> (recessive) PMID:9409831
- ed: ed<k01102> (recessive) PMID:12835389
- CG4743: CG4743<null> PMID:33608280; CG4743<P223L> PMID:33608280
- l(1)2Cc: l(1)2Cc<2> (recessive) PMID:2499512; l(1)2Cc<2> (recessive) PMID:3928431; l(1)2Cc<1> (recessive) PMID:3928431
- E(z): E(z)<son2> (recessive) PMID:8013911; E(z)<son3> (recessive) PMID:8013911; E(z)<son1> (recessive) PMID:8013911; 1 more
- l(1)TK106: l(1)TK106<1> (recessive) PMID:1516819
- ogre: ogre<3> (recessive) PMID:3918900; ogre<1> (recessive) PMID:3918900; ogre<1> (recessive) PMID:2499512; 1 more
- salm (spalt major): salm<32FP-5> PMID:10525348
- l(3)SG11: l(3)SG11<1> (recessive) PMID:2498166
- dor: dor<8>; dor<21> (recessive); dor<20> (recessive); 15 more
- lap: lap<1> (recessive) PMID:9883738
- vir: vir<2f> (female) PMID:8575302; vir<5> (female) PMID:8575302; vir<4> (female) PMID:8575302; 3 more
- l(3)S012225a: l(3)S012225a<S012225a> (recessive) PMID:9409831
- Med: Med<adro> (recessive) PMID:15509768; Med<1> (recessive) PMID:2498166; Med<5> (recessive) PMID:2498166
- scf: scf<1> (recessive) PMID:18076572
- yki (yorkie): yki<B5> (recessive) PMID:26403189
- br: br<npr-3> (recessive) PMID:9242423; br<npr-3> (recessive) PMID:7720567; br<npr-3> (recessive) PMID:8076529; 21 more
- scrib (scribble): scrib<63S15> (recessive) PMID:15454540
- l(3)S030305: l(3)S030305<S030305> (recessive) PMID:9409831
- gl: gl<2> PMID:17070515
- mer-on-3: mer-on-3<14> (recessive); mer-on-3<pi9> (recessive)
- Hsp110 (Heat shock protein 110): Hsp110<S134802> (recessive) PMID:9409831
- Tnpo: Tnpo<G736D> PMID:34314705
- Elp6: Elp6<05137> PMID:22645656; Elp6<1> PMID:20473032; Elp6<1> (recessive)
- Aos1: Aos1<N2> PMID:22745316; Aos1<N1> PMID:22745316
- uex: uex<G1> PMID:31404830; uex<G2> PMID:31404830
- dotted: dotted<1> (maternal effect, recessive)
- Orc6: Orc6<35> PMID:19541634
- l(2)gl: l(2)gl<E2S31> (recessive) PMID:15454540; l(2)gl<23S9> (recessive) PMID:15454540; l(2)gl<GB652> PMID:3929015; 5 more
- l(3)S147114: l(3)S147114<S147114> (recessive)
- l(2)60Dg: l(2)60Dg<D96> (recessive) PMID:2127581
- Sik3: Sik3<72> PMID:21565616
- l(2)rG270: l(2)rG270<rG270> (recessive) PMID:8978055
- AIF: AIF<T52> PMID:18309327
- Hrs: Hrs<D28> (recessive) PMID:8001779
- Pop1 (POP1 ribonuclease P/MRP subunit): Pop1<G0045>
- Alr (Augmenter of liver regeneration): Alr<1> (recessive) PMID:18485344; Alr<2> (recessive) PMID:18485344; Alr<3> (recessive) PMID:18485344
- ssp: ssp<598> PMID:20430750
- Idh3a: Idh3a<2> PMID:29281828; Idh3a<3> PMID:29281828; Idh3a<1> PMID:29281828
- l(3)67BDf: l(3)67BDf<1> PMID:3136051
- CG16935: Mecr<LL04663> PMID:37653044; Mecr<CR70041-TG4.1> PMID:37653044
- sas: sas<E2L> (cold sensitive) PMID:1339334; sas<796> (cold sensitive) PMID:1339334; sas<828> PMID:1339334; 8 more
- l(1)1Fb: l(1)1Fb<2> (recessive) PMID:2499512
- l(3)S073002a: l(3)S073002a<S073002a> (recessive) PMID:9409831; l(3)S073002a<S138210> (recessive) PMID:9409831
- l(3)F55: l(3)F55<1> (recessive) PMID:108154
- milt: milt<92> (recessive) PMID:12495622
- Axn: Axn<S044230> (recessive) PMID:10073940
- pnt: pnt<P1-82> PMID:27510969; pnt<P1-90> PMID:27510969; pnt<T9> (recessive) PMID:8244007; 5 more
- trx: trx<B16> PMID:7958911; trx<JY16> (recessive) PMID:10224264; trx<M17> (recessive) PMID:10224264; 4 more
- Keap1: Keap1<EY5> PMID:34662537
- mgg: mgg<3X> (recessive) PMID:1551578; mgg<8C> (recessive) PMID:1551578
- l(4)102CDo: l(4)102CDo<1> (recessive) PMID:4208793; l(4)102CDo<1> (recessive)
- east: east<G0014>
- l(3)63Aa: l(3)63Aa<1> (recessive) PMID:1916243; l(3)63Aa<2> (recessive) PMID:1916243
- MetRS-m: MetRS-m<c00449> PMID:22448145
- l(3)S103914b: l(3)S103914b<S103914b> (recessive) PMID:9409831
- Msp300: Msp300<5prime> PMID:18820478; Msp300<sz75> PMID:16337624; Msp300<compl> PMID:18820478
- l(3)67BDe: l(3)67BDe<2> PMID:3136051; l(3)67BDe<3> PMID:3136051
- l(3)S083407b: l(3)S083407b<S083407b> (recessive) PMID:9409831
- Nipped-B: Nipped-B<407> (recessive) PMID:10353901; Nipped-B<4> (recessive) PMID:10353901; Nipped-B<292.1> (recessive) PMID:10353901; 1 more
- ric8a: ric8a<G0397>
- mge: mge<B10> (recessive) PMID:10978288
- l(3)SG58 (lethal (3) SG58): l(3)SG58<1> (recessive) PMID:2498166
- CG11857: Rer1<KO> PMID:38408084
- SMC2: SMC2<jsl2> PMID:16272408
- l(3)S038305: l(3)S038305<S038305> (recessive)
- bi: bi<ΔP2-P3w> (female, recessive) PMID:18171611
- Set8: Set8<1> (recessive) PMID:12086618; Set8<20> (recessive) PMID:15681608
- Tis11: Tis11<G0124>
- l(3)S047003: l(3)S047003<S047003> (recessive) PMID:9409831
- hrg: hrg<k07618> (partially) PMID:12456666
- kis: kis<k04513> (recessive) PMID:9491068; kis<k08827> (recessive) PMID:9491068
- l(1)air11: l(1)air11<1> (recessive) PMID:1907895
- l(3)S140207: l(3)S140207<S140207> (recessive) PMID:9409831; l(3)S140207<S140207> (recessive)
- l(1)1Ac: l(1)1Ac<17> (recessive) PMID:2499512
- l(4)102CDp: l(4)102CDp<1> (recessive)
- CSN8: CSN8<50-2> (recessive) PMID:18298797
- l(3)S097408: l(3)S097408<S097408> (recessive)
- l(3)S057115b: l(3)S057115b<S057115b> (recessive) PMID:9409831
- l(2)45Be: l(2)45Be<1> PMID:10732682; l(2)45Be<2> PMID:10732682
- l(3)F24: l(3)F24<1> (recessive) PMID:108154
- Tap42 (Two A-associated protein of 42kDa): Tap42<Δ305b> (recessive) PMID:15802506
- dco: dco<18> (recessive) PMID:2016052; dco<S139602> (recessive) PMID:9409831; dco<S053813> (recessive) PMID:10556065; 2 more
- Ank2: Ank2<f00518> (recessive) PMID:18439405
- l(3)87Ad: l(3)87Ad<1> (recessive) PMID:6800878
- tll: tll<2> PMID:3168787
- l(1)TK411: l(1)TK411<1> (recessive) PMID:1516819
- npr3: npr3<1> (recessive) PMID:2498166
- mle: mle<ΔRBDs> (male limited) PMID:30649456; mle<1> (male, recessive) PMID:9184214; mle<1> PMID:18451980; 1 more
- l(3)S027335b: l(3)S027335b<S027335b> (recessive) PMID:9409831
- Prp16: Prp16<G0103>
- Pten: Pten<unspecified> (recessive) PMID:11872800
- trio: trio<E4.1> (recessive) PMID:10798397
- Dp: Dp<a5> (recessive) PMID:9271122
- ecd: ecd<2> (recessive) PMID:8293578; ecd<1> (recessive, heat sensitive) PMID:9133367; ecd<1> (recessive, heat sensitive) PMID:8293578; 4 more
- l(1)19Ed (lethal (1) 19Ed): l(1)19Ed<2> (recessive) PMID:2499511; l(1)19Ed<19> (recessive) PMID:2499511
- Fum1: Fum1<G0255>
- Gmd: Gmd<H78> PMID:17212657
- MED6 (Mediator complex subunit 6): MED6<26> (recessive) PMID:11438678
- l(3)S067304: l(3)S067304<S067304> (recessive) PMID:9409831
- Uvrag: Uvrag<B7> (male limited) PMID:24554766; Uvrag<B7> (recessive) PMID:21729695; Uvrag<B21> (recessive) PMID:21729695
- l(3)S081003: l(3)S081003<S069307> (recessive) PMID:9409831
- l(1)G0004: l(1)G0004<G0004>; l(1)G0004<G0005>
- pita: pita<1> (recessive) PMID:14704173; pita<3> (recessive) PMID:14704173; pita<k14408> PMID:16369566
- betaTub60D: βTub60D<sk> (recessive) PMID:11333234; βTub60D<2> (recessive) PMID:8660882; βTub60D<10> (recessive) PMID:11333234; 1 more
- l(1)7Ed: l(1)7Ed<1> (recessive) PMID:2499512
- l(3)S094503: l(3)S094503<S094503> (recessive)
- Cpr: Cpr<e2> (recessive); Cpr<e3> (recessive)
- l(3)S144301b: l(3)S144301b<S144301b> (recessive) PMID:9409831
- CG1847: CG1847<exon1-3> (recessive) PMID:29632148
- Tps1: Tps1<k08903> (recessive) PMID:11719513
- l(1)16Fa: l(1)16Fa<2215> (non-rescuable maternal effect, recessive) PMID:2116353
- dally: dally<80> PMID:19047407
- Rab6: Rab6<D23D> (recessive) PMID:10459009; Rab6<08323> (recessive) PMID:10459009
- l(1)10Ak: l(1)10Ak<V353>
- l(3)S006603: l(3)S006603<S006603> (recessive)
- l(3)S080906: l(3)S080906<S080906> (recessive) PMID:9409831; l(3)S080906<S080906> (recessive)
- Tom40: Tom40<G0216>
- RanBPM: RanBPM<k05201> PMID:20498842
- l(1)7Dj (lethal (1) 7Dj): l(1)7Dj<3> (recessive) PMID:2499512
- l(1)G0132: l(1)G0132<G0132>
- l(3)R340: l(3)R340<1> (recessive) PMID:825718
- l(3)S050116b: l(3)S050116b<S050116b> (recessive) PMID:9409831
- l(3)SG66: l(3)SG66<1> (recessive) PMID:2498166
- l(1)1Ea: l(1)1Ea<2> PMID:6479445
- l(1)G0320: l(1)G0320<G0320>
- Vap33: Vap33<Δ20> (recessive) PMID:12160747; Vap33<Δ166> (recessive) PMID:12160747; Vap33<Δ448> (recessive) PMID:12160747; 1 more
- mld: mld<DTS3-1> (dominant, heat sensitive) PMID:4349421
- l(1)TK128: l(1)TK128<1> (recessive) PMID:1516819
- Src42A: Src42A<18-2> (recessive) PMID:9927462; Src42A<18-2> (recessive) PMID:10075855; Src42A<15-1> (recessive) PMID:10075855; 5 more
- mus105: mus105<la> (recessive) PMID:2498166
- RpL36: RpL36<B46>; RpL36<B46> PMID:2503417
- dve: dve<01738> (recessive) PMID:9732270; dve<01738> (recessive); dve<01738> (recessive) PMID:10349623; 3 more
- l(4)102ABd (lethal (4) 102ABd): l(4)102ABd<3> (recessive) PMID:4208793; l(4)102ABd<3> (recessive)
- hb (hunchback): hb<G1-3U> (dominant, maternal effect) PMID:9049312
- hyx: hyx<dEY2> (recessive) PMID:20339377
- l(1)G0196: l(1)G0196<G0196>
- l(3)S143517: l(3)S143517<S143517> (recessive) PMID:9409831
- sgg: sgg<10> PMID:15269269; sgg<10> (recessive) PMID:4631596; sgg<2> (recessive) PMID:4631596; 4 more
- l(1)7Dl: l(1)7Dl<1> (maternal effect) PMID:6479445; l(1)7Dl<1> (recessive) PMID:2499512
- crm: crm<7> (recessive) PMID:2499512
- tws: tws<S027313> (recessive); tws<S146606> (recessive) PMID:9409831; tws<S032303> (recessive); 86 more
- Snr1: Snr1<01319> (recessive) PMID:7579694; Snr1<R3> (recessive) PMID:7579694
- hth: hth<dtl-S142204> (recessive) PMID:9409831; hth<dtl-S142204> (recessive) PMID:9463350
- Kmn1: Kmn1<G0237>
- trol: trol<G0271> (recessive) PMID:12203732; trol<15> (recessive) PMID:4631596; trol<d11> PMID:1551575; 4 more
- mRpL15: mRpL15<H5> (recessive) PMID:10581285; mRpL15<J3> (recessive) PMID:10581285; mRpL15<H1> (recessive) PMID:10581285; 1 more
- eIF4A: eIF4A<k15403> (recessive) PMID:10225996; eIF4A<k14610> (recessive) PMID:10225996; eIF4A<02439> (recessive) PMID:10225996; 5 more
- l(2)k00224 (lethal (2) k00224): l(2)k00224<k00224> (recessive) PMID:9491068
- cdi: cdi<R47> (recessive); cdi<07013> (recessive) PMID:9549054
- l(3)S004624: l(3)S004624<S047522> (recessive); l(3)S004624<S024533> (recessive) PMID:9409831
- l(1)10Bc: l(1)10Bc<12> (recessive) PMID:2499512; l(1)10Bc<2>
- cpb: cpb<6.15> (recessive) PMID:8682865; cpb<F19> (recessive) PMID:8682865
- l(1)devl: l(1)devl<1> PMID:1551575
- vn: vn<ddd-3> (partially) PMID:6436086
- pont: pont<5.1> (recessive) PMID:11080158; pont<5.1> (recessive) PMID:16087886
- Asx: Asx<xen-72-3> (recessive) PMID:9136017
- l(1)G0090: l(1)G0090<G0090>
- Top1: Top1<G0201>; Top1<77> (recessive) PMID:10885744
- l(3)S134415b: l(3)S134415b<S134415b> (recessive) PMID:9409831
- Dll: Dll<1> (recessive) PMID:28305467
- l(3)S044626: l(3)S044626<S044628> (recessive) PMID:9409831
- cac: cac<F> PMID:28742085; cac<G> PMID:25811491
- Trl: Trl<62> (recessive) PMID:7935842; Trl<62> (recessive) PMID:8620838; Trl<R85> (recessive) PMID:7935842; 3 more
- CG3511: CG3511<1> (recessive) PMID:15744054
- l(3)97Db: l(3)97Db<D26> PMID:8099708; l(3)97Db<155> PMID:8099708; l(3)97Db<D8> PMID:8099708
- RecQ4: RecQ4<19> PMID:18755177; RecQ4<19> (recessive)
- Sec5: Sec5<E10> (recessive) PMID:12575951
- Dlw: Dlw<1> (recessive) PMID:7600982
- O-fut1: Ofut1<R245AKI> PMID:25378397
- l(1)G0314: l(1)G0314<G0314>
- gig: gig<55> (recessive) PMID:10052455; gig<57> (recessive) PMID:10052455; gig<192> (recessive) PMID:10052455; 9 more
- l(3)S068111b: l(3)S068111b<S068111b> (recessive) PMID:9409831
- l(3)S045602: l(3)S045602<S045602> (recessive)
- l(1)10Af: l(1)10Af<1> (recessive) PMID:2499512; l(1)10Af<1> (maternal effect) PMID:6479445
- l(1)2Ea: l(1)2Ea<3> (recessive) PMID:6437900; l(1)2Ea<3> (recessive) PMID:2499512; l(1)2Ea<2> (recessive) PMID:6437900; 1 more
- AP-2sigma: AP-2σ<KG02457> PMID:26920756
- sd-1: sd-1<14> (recessive) PMID:14504225; sd-1<17> (recessive) PMID:14504225; sd-1<8> (recessive) PMID:14504225
- l(1)18Fa: l(1)18Fa<2> (recessive) PMID:2499512
- Tcs3: Tcs3<f01978> PMID:26063805; Tcs3<e01173> PMID:26063805
- abg: abg<T232> (recessive) PMID:1551578
- l(3)mbt: l(3)mbt<ts1> (recessive, heat sensitive) PMID:8507589
- l(3)S064316b: l(3)S064316b<S064316b> (recessive) PMID:9409831
- Snoo: Snoo<EX17B> (recessive) PMID:16951053
- l(2)46Cn: l(2)46Cn<97-16> PMID:11810242
- Sas10: Sas10<G0106>
- eIF5: eIF5<G0261>
- Rpt4: Rpt4<G0345>; Rpt4<G0227>; Rpt4<G0114>
- l(3)S134012a: l(3)S134012a<S134012a> (recessive) PMID:9409831
- sqh: sqh<AX3> (recessive) PMID:9412474
- l(2)46Ei: l(2)46Ei<62-8> PMID:11810242
- MED20: MED20<C6R20> (recessive) PMID:8429912
- Hrb27C: Hrb27C<02647> (recessive) PMID:9372958; Hrb27C<10280> (recessive) PMID:9372958; Hrb27C<rF680> (recessive) PMID:9372958
- shot: shot<unspecified> (recessive) PMID:9136017; shot<65-2> (recessive) PMID:9136017
- ttm50: ttm50<IE2> PMID:17435247
- Tsf2: Tsf2<ex234> PMID:20935638
- dare: dare<34> (recessive) PMID:10498693; dare<102> (recessive) PMID:10498693
- Smn: Smn<B> (recessive) PMID:12783845; Smn<B> (recessive) PMID:18923150; Smn<B> PMID:34181727; 8 more
- juv (juvenile): juv<10B> (recessive) PMID:1551578; juv<5E> (recessive) PMID:1551578; juv<14C> (recessive) PMID:1551578; 1 more
- unc-45: unc-45<EY03034> PMID:21285246
- l(3)62Bc: l(3)62Bc<2> (recessive) PMID:2511069; l(3)62Bc<3> (recessive) PMID:2511069; l(3)62Bc<1> (recessive) PMID:2511069
- l(1)G0221: l(1)G0221<G0221>
- ave: ave<108V> (recessive) PMID:16600911
- l(2)45Bb: l(2)45Bb<1> (recessive) PMID:8045382
- Slik: Slik<KG04837> (partially, recessive) PMID:14624240
- PNPase: PNPase<KO> (recessive) PMID:31365523
- l(3)S096507b: l(3)S096507b<S096507b> (recessive) PMID:9409831
- l(3)S111505b: l(3)S111505b<S111505b> (recessive) PMID:9409831
- Pcf11: Pcf11<hd1> (recessive) PMID:1743487; Pcf11<EMS1> (recessive) PMID:1743487; Pcf11<EMS2> (recessive) PMID:1743487
- l(3)S144606: l(3)S144606<S144606> (recessive)
- tyn: tyn<G0259>
- Tsc1: Tsc1<29> PMID:12771962; Tsc1<Q600X> (recessive) PMID:11348592; Tsc1<29> (recessive) PMID:12172555
- orion: orion<G0193>; orion<G0327>
- Np: Np<W> (recessive) PMID:8045382
- esg: esg<k08104> (recessive) PMID:7789767; esg<GW21> (recessive) PMID:8375329
- l(1)10Ad: l(1)10Ad<6> (recessive)
- l(3)87Cd: l(3)87Cd<7> (recessive) PMID:17248986; l(3)87Cd<6> (recessive) PMID:17248986
- RPA3: RPA3<G0241>
- ps: ps<ΔMG> PMID:28525754
- tsr: tsr<Δ96> PMID:11175754
- EcR: EcR<31> (recessive) PMID:9570770; EcR<99> (recessive) PMID:9570770; EcR<2> (recessive) PMID:9570770; 5 more
- l(1)G0433: l(1)G0433<G0433>
- phyl: phyl<2152> (recessive) PMID:7888014; phyl<2829> (recessive) PMID:7888014; phyl<15> (recessive) PMID:7888014; 2 more
- Parp1: Parp1<CH1> (recessive) PMID:12183365
- l(1)G0164: l(1)G0164<G0164>
- bbg: bbg<B398> (recessive); bbg<A66> (recessive)
- dlg1: dlg1<15> (recessive) PMID:8830775; dlg1<A40.2> PMID:18171947; dlg1<1> PMID:1606019; 4 more
- Hsc70-3: Hsc70-3<G0292>; Hsc70-3<G0102>; Hsc70-3<G0111>; 1 more
- l(3)S101804: l(3)S101804<S101804> (recessive); l(3)S101804<S101804> (recessive) PMID:9409831
- Etf-QO (Electron transfer flavoprotein-ubiquinone oxidoreductase): Etf-QO<1081> PMID:8056304; Etf-QO<2737> PMID:8056304; Etf-QO<2482> PMID:8056304
- l(3)S007631: l(3)S007631<117> PMID:12376110
- Eip74EF (Ecdysone-induced protein 74EF): Eip74EF<DL-1> PMID:7789275
- Nhe2: Nhe2<1> (recessive) PMID:19234454
- U2af50 (U2 small nuclear riboprotein auxiliary factor 50): U2af50<4a3-1> (recessive) PMID:8244005; U2af50<9-21> (recessive) PMID:8244005; U2af50<9-21> (recessive) PMID:7692602; 2 more
- costakink: costakink<23>; costakink<7> (recessive)
- RyR: RyR<Y4452X> PMID:10732682
- RpS6: RpS6<WG1288> (recessive) PMID:1454811; RpS6<air8> (recessive) PMID:1454811; RpS6<air8> (recessive) PMID:1907895
- l(3)S090605: l(3)S090605<S090605> (recessive)
- zip: zip<2> PMID:20553709; zip<4> PMID:20553709; zip<3> PMID:20553709
- scro: scro<Δ1> PMID:31950355
- S(CycE[JP])3.1: S(CycE<JP>)3.1<19S5> (recessive) PMID:15454540; S(CycE<JP>)3.1<62S2> (recessive) PMID:15454540; S(CycE<JP>)3.1<24SX> (recessive) PMID:15454540
- l(2)46Ci: l(2)46Ci<17-5> PMID:11810242
- l(3)F60: l(3)F60<1> (recessive) PMID:108154
- AspRS: AspRS<k05411> (recessive) PMID:10225996; AspRS<k05408> (recessive) PMID:10225996
- l(2)45Ah: l(2)45Ah<1> PMID:10732682; l(2)45Ah<2> PMID:10732682
- Akt (Akt kinase): Akt<1> PMID:12908874
- Zfrp8: Zfrp8<SM206> (recessive) PMID:17522156
- APP-BP1: APP-BP1<Ex62> PMID:16628230
- pico: pico<k1> PMID:19000833
- Sce: Sce<D1> PMID:1350533; Sce<1> (recessive)
- l(1)G0280: l(1)G0280<G0280>
- l(1)10Bg: l(1)10Bg<4> (maternal effect) PMID:6479445; l(1)10Bg<1>; l(1)10Bg<4> (recessive) PMID:2499512
- lin: lin<4> PMID:10732682; lin<5> PMID:10732682; lin<6> PMID:10732682
- l(1)G0406: l(1)G0406<G0406>
- InR: InR<35> (recessive) PMID:11390358
- dre4: dre4<1> (recessive) PMID:2511069; dre4<19> (recessive) PMID:2511069
- l(3)S054515: l(3)S054515<S054515> (recessive)
- Sac1: Sac1<2> PMID:22042447; Sac1<1> PMID:22042447
- l(3)67Ae: l(3)67Ae<1> PMID:3136051
- l(3)S049514: l(3)S049514<S049514> (recessive)
- l(3)S092708: l(3)S092708<S092708> (recessive) PMID:9409831
- Echs1: Echs1<CR00484-TG4.1> PMID:38416643; Echs1<mu4> PMID:40056416; Echs1<mu2> PMID:40056416; 2 more
- l(1)air1: l(1)air1<1> (recessive) PMID:1907895
- bun: bun<00255> (recessive) PMID:9549054; bun<A-211B> (recessive) PMID:18226226; bun<A-149B> (recessive) PMID:18226226; 1 more
- Taf8: Taf8<G0088>
- SkpA: SkpA<G0389>; SkpA<G0058>; SkpA<G0109>; 4 more
- Arl8: Arl8<e00336> PMID:30590083
- Shmt: Shmt<CR00108> PMID:38416643
- Sse: Sse<13m> (recessive) PMID:2498166
- l(3)68Bd: l(3)68Bd<1> (recessive) PMID:3082712
- l(3)63Be: l(3)63Be<1> (recessive) PMID:1916243; l(3)63Be<2> (recessive) PMID:1916243; l(3)63Be<3> (recessive) PMID:1916243
- l(1)G0490: l(1)G0490<G0490>
- l(1)G0024: l(1)G0024<G0024>
- Membrin: Membrin<1524> PMID:28978487
- Syt1: Syt1<D27> (recessive) PMID:8100740; Syt1<AD1> (recessive) PMID:8613752; Syt1<AD1> (recessive) PMID:8100740; 4 more
- kdn: Cs1<G0159>; Cs1<G0030>
- stai: stai<rdtp> PMID:23840848
- fai: fai<unspecified> (recessive)
- E(Mer)IIb: E(Mer)IIb<182> (recessive) PMID:11404331; E(Mer)IIb<209> (recessive) PMID:11404331; E(Mer)IIb<187> (recessive) PMID:11404331
- l(1)G0116: l(1)G0116<G0116>
- l(3)63Da: l(3)63Da<1> (recessive) PMID:1916243
- l(1)2Ce: l(1)2Ce<1> (recessive) PMID:2499512; l(1)2Ce<1> (recessive) PMID:3928431
- Dlic: Dlic<G0065>; Dlic<G0190>; Dlic<G0065> (recessive) PMID:18799620; 1 more
- Rab2: Rab2<d42> PMID:28483915
- Crag: Crag<GG43> (recessive) PMID:18331716; Crag<D> (recessive) PMID:23226104; Crag<CJ101> (recessive) PMID:18331716; 1 more
- l(1)TK402: l(1)TK402<1> (recessive) PMID:1516819
- mst: mst<3> (recessive) PMID:9144213; mst<6> (recessive) PMID:9144213; mst<2> (recessive) PMID:9144213
- Orc2: Orc2<1> (recessive) PMID:2498166
- l(1)dd11: l(1)dd11<1> (recessive) PMID:2498166; l(1)dd11<1> (recessive) PMID:2499512
- polo: polo<S025604> (recessive) PMID:11352929; polo<S132408> (recessive) PMID:11352929; polo<2> (recessive) PMID:9914376; 3 more
- l(1)G0399: l(1)G0399<G0399>
- ovo: ovo<D1rv5> PMID:3428601
- slug: slug<2> (recessive)
- woc: woc<251> (recessive) PMID:16364909; woc<B111> (recessive) PMID:16364909; woc<468> (recessive) PMID:16364909
- sd-8: sd-8<7> (recessive) PMID:14504225
- l(2)45Al: l(2)45Al<1> PMID:10732682; l(2)45Al<2> PMID:10732682
- GLS: Gls<MI09647-TG4.0> PMID:38416643
- Fs(2)Ket: Fs(2)Ket<RX10> (recessive) PMID:9406612; Fs(2)Ket<RX2> (recessive) PMID:9406612; Fs(2)Ket<RX1> (recessive) PMID:9406612; 19 more
- mew: mew<M6> (recessive) PMID:9250662; mew<H7> (recessive) PMID:7789263; mew<G0429>
- l(3)13m-320: l(3)13m-320<1> (recessive) PMID:2498166
- flw: flw<FP41> PMID:21490061; flw<XE55E> PMID:23936219
- cpo: cpo<lΔcp11> (recessive) PMID:1644278
- MED26: MED26<MB00704> PMID:24820420
- eIF2α: eIF2α<X1> (recessive) PMID:8244005
- Hip14: Hip14<I25> (recessive) PMID:8601490
- blo: blo<V134> (recessive) PMID:9755209; blo<2R-17> (recessive) PMID:9136017; blo<V99> (recessive) PMID:9755209; 1 more
- l(3)S014310b: l(3)S014310b<S014310b> (recessive) PMID:9409831
- l(3)S100209: l(3)S100209<S100209> (recessive) PMID:9409831
- l(2)44Fi: l(2)44Fi<1> PMID:10732682
- csw: csw<G0171>
- l(3)S097301b: l(3)S097301b<S097301b> (recessive) PMID:9409831
- Caf1-180: Caf1-180<270> (recessive) PMID:17916346
- Atg1: Atg1<Δ3D> (germline clone) PMID:21151027
- slmo: slmo<1> PMID:39680501; slmo<Δ69m1> PMID:14673704
- strat: strat<CRISPR> PMID:29967125
- Zdhhc8: Zdhhc8<KO2> PMID:30735487; Zdhhc8<KO1> PMID:30735487
- Eaat1 (Excitatory amino acid transporter 1): Eaat1<SM2> PMID:20980602; Eaat1<SM1> PMID:20980602
- RpL30: RpL30<k13302> (recessive) PMID:10225996; RpL30<k00308> (recessive) PMID:10225996; RpL30<k13307> (recessive) PMID:10225996
- l(3)68Ag (lethal (3) 68Ag): l(3)68Ag<1> (recessive) PMID:2498166; l(3)68Ag<2> (recessive) PMID:3082712
- l(2)44Fj: l(2)44Fj<2> PMID:10732682
- Pi4KIIIalpha: Pi4KIIIα<17> (recessive) PMID:4631596; Pi4KIIIα<84> PMID:6479445; Pi4KIIIα<14> (recessive) PMID:4631596
- lic: lic<d13> PMID:19917724
- PolrMT: PolrMT<del> PMID:35449456
- l(3)S018717b: l(3)S018717b<S018717b> (recessive) PMID:9409831
- aPKC: aPKC<k06403> PMID:15157419
- ATP7: ATP7<ΔP17> PMID:18321764
- l(3)97Dc: l(3)97Dc<1.2> PMID:8099708; l(3)97Dc<835> PMID:8099708; l(3)97Dc<2.2> PMID:8099708; 1 more
- CSN4: CSN4<null> (recessive) PMID:12223399
- Nct (Nicastrin): Nct<J2> (recessive) PMID:11782315; Nct<J1> (recessive) PMID:11782315
- l(4)102CDt: l(4)102CDt<1> (recessive) PMID:4208793; l(4)102CDt<1> (recessive)
- l(2)k04102: l(2)k04102<k04102> (recessive) PMID:9491068
- l(1)dh2: l(1)dh2<1> (recessive) PMID:2498166
- l(1)10Fb: l(1)10Fb<1> (recessive) PMID:2499512
- Kap-alpha3: Kap-α3<D165> PMID:14704178; Kap-α3<D93> PMID:14704178
- Pkn: Pkn<2> (recessive) PMID:8045382
- l(3)63Ab: l(3)63Ab<1> (recessive) PMID:1916243; l(3)63Ab<2> (recessive) PMID:1916243; l(3)63Ab<3> (recessive) PMID:1916243; 1 more
- mtm: mtm<Δ210> PMID:20696708; mtm<z2-4747> PMID:20696708; mtm<Δ77> PMID:20696708
- S(CycE[JP])42S33: S(CycE<JP>)42S33<42S33> (recessive) PMID:15454540
- l(3)S093108a: l(3)S093108a<S093108a> (recessive)
- l(3)S067309: l(3)S067309<S067309> (recessive) PMID:9409831
- schlank: schlank<G0489>; schlank<G0163>; schlank<G0370>; 3 more
- sauf: sauf<60> (recessive)
- l(3)S142603b: l(3)S142603b<S142603b> (recessive) PMID:9409831
- l(1)G0129: l(1)G0129<G0129>
- l(3)R200: l(3)R200<1> (recessive) PMID:825718
- Cam: Cam<8t> (recessive) PMID:9409836; Cam<n339> (recessive) PMID:8637889
- ctp: ctp<G0445b>
- cora (coracle): cora<14> (recessive) PMID:9843584
- l(3)S008702: l(3)S008702<S073704> (recessive); l(3)S008702<S008702> (recessive); l(3)S008702<S094713> (recessive)
- l(2)me: l(2)me<1> (recessive) PMID:104376
- aurA: aurA<949> PMID:30612150
- Hsp60A: Hsp60A<164> (recessive); Hsp60A<E120> (recessive); Hsp60A<193> (recessive); 4 more
- Mbs: Mbs<S057306b> (recessive) PMID:9409831; Mbs<3> (recessive) PMID:11874917; Mbs<3> (recessive) PMID:17662709; 3 more
- RpS3A: RpS3A<57g> (recessive); RpS3A<57g> (recessive) PMID:4208793
- Atg2: Atg2<EP3697> (recessive)
- sav: sav<shrp-5> (recessive) PMID:12421711; sav<shrp-2> (recessive) PMID:12421711; sav<shrp-4> (recessive) PMID:12421711; 3 more
- Ser: Ser<Rx50> (recessive) PMID:8162853; Ser<Rx111> (recessive) PMID:8162853; Ser<Bd-3> (recessive) PMID:9071590; 6 more
